Organism: Mus musculus
Source: miEAA, GO Annotations indirect mature

microRNAs (175):
mmu-let-7b-5p, mmu-miR-105, mmu-miR-10a-5p, mmu-miR-10b-5p, mmu-miR-1187, mmu-miR-1192, mmu-miR-1195, mmu-miR-1198-5p, mmu-miR-1199-5p, mmu-miR-122-5p, mmu-miR-124-3p, mmu-miR-125a-5p, mmu-miR-128-3p, mmu-miR-129-1-3p, mmu-miR-129-2-3p, mmu-miR-129-5p, mmu-miR-132-3p, mmu-miR-136-5p, mmu-miR-139-5p, mmu-miR-140-5p, mmu-miR-148a-3p, mmu-miR-148b-3p, mmu-miR-149-5p, mmu-miR-150-5p, mmu-miR-151-3p,
mmu-miR-152-3p, mmu-miR-155-5p, mmu-miR-15a-5p, mmu-miR-17-5p, mmu-miR-181a-5p, mmu-miR-1843a-5p, mmu-miR-186-5p, mmu-miR-188-3p, mmu-miR-1896, mmu-miR-1942, mmu-miR-1946a, mmu-miR-1955-5p, mmu-miR-1964-5p, mmu-miR-1971, mmu-miR-1981-5p, mmu-miR-19b-3p, mmu-miR-1b-5p, mmu-miR-203-3p, mmu-miR-212-3p, mmu-miR-216b-5p, mmu-miR-223-3p, mmu-miR-24-3p, mmu-miR-26a-5p, mmu-miR-290a-5p, mmu-miR-291a-3p,
mmu-miR-292a-5p, mmu-miR-294-3p, mmu-miR-295-3p, mmu-miR-297a-5p, mmu-miR-297b-3p, mmu-miR-297b-5p, mmu-miR-297c-5p, mmu-miR-298-5p, mmu-miR-301b-3p, mmu-miR-302a-3p, mmu-miR-302b-3p, mmu-miR-302d-3p, mmu-miR-3057-3p, mmu-miR-3059-5p, mmu-miR-3064-3p, mmu-miR-3064-5p, mmu-miR-3065-5p, mmu-miR-3082-5p, mmu-miR-3084-3p, mmu-miR-3085-3p, mmu-miR-3089-5p, mmu-miR-3097-3p, mmu-miR-30e-5p, mmu-miR-3100-3p, mmu-miR-3102-5p,
mmu-miR-3103-3p, mmu-miR-3108-5p, mmu-miR-3109-3p, mmu-miR-3110-5p, mmu-miR-3113-5p, mmu-miR-324-3p, mmu-miR-328-3p, mmu-miR-329-3p, mmu-miR-339-5p, mmu-miR-340-5p, mmu-miR-342-3p, mmu-miR-343, mmu-miR-344b-3p, mmu-miR-346-5p, mmu-miR-3470a, mmu-miR-3470b, mmu-miR-3473c, mmu-miR-3473d, mmu-miR-3474, mmu-miR-34a-5p, mmu-miR-34b-5p, mmu-miR-350-3p, mmu-miR-351-5p, mmu-miR-361-5p, mmu-miR-362-3p,
mmu-miR-362-5p, mmu-miR-377-3p, mmu-miR-378a-3p, mmu-miR-3961, mmu-miR-425-5p, mmu-miR-465a-5p, mmu-miR-465b-5p, mmu-miR-465c-5p, mmu-miR-466a-3p, mmu-miR-466a-5p, mmu-miR-466b-3p, mmu-miR-466b-5p, mmu-miR-466c-3p, mmu-miR-466c-5p, mmu-miR-466d-3p, mmu-miR-466d-5p, mmu-miR-466e-3p, mmu-miR-466e-5p, mmu-miR-466f-3p, mmu-miR-466f-5p, mmu-miR-466i-3p, mmu-miR-466i-5p, mmu-miR-466k, mmu-miR-466l-5p, mmu-miR-466m-3p,
mmu-miR-466n-3p, mmu-miR-466o-3p, mmu-miR-466o-5p, mmu-miR-466p-3p, mmu-miR-466p-5p, mmu-miR-466q, mmu-miR-467f, mmu-miR-467g, mmu-miR-495-3p, mmu-miR-509-5p, mmu-miR-5101, mmu-miR-511-3p, mmu-miR-5110, mmu-miR-5113, mmu-miR-5125, mmu-miR-5127, mmu-miR-5135, mmu-miR-532-5p, mmu-miR-541-5p, mmu-miR-542-3p, mmu-miR-544-5p, mmu-miR-546, mmu-miR-5617-5p, mmu-miR-590-3p, mmu-miR-6380,
mmu-miR-665-3p, mmu-miR-669b-5p, mmu-miR-669c-3p, mmu-miR-669m-3p, mmu-miR-6715-3p, mmu-miR-672-3p, mmu-miR-674-5p, mmu-miR-686, mmu-miR-6908-3p, mmu-miR-6997-3p, mmu-miR-703, mmu-miR-704, mmu-miR-706, mmu-miR-709, mmu-miR-713, mmu-miR-717, mmu-miR-741-3p, mmu-miR-758-3p, mmu-miR-759, mmu-miR-7a-5p, mmu-miR-804, mmu-miR-876-5p, mmu-miR-881-3p, mmu-miR-9-5p, mmu-miR-99a-5p

microRNA set: DNA repair (GO:0006281)
